autosomal dominant intellectual developmental disorder 26
Xenopus tropicalis, Alliance of Genome Resources disease annotations

An autosomal dominant intellectual developmental disorder that has material basis in an autosomal dominant mutation of the AUTS2 gene on chromosome 7q11.22.

Identifier: DOID:0070056
Synonyms: autosomal dominant mental retardation 26; autosomal dominant non-syndromic intellectual disability 26; MRD26
Parent terms: is a autosomal dominant intellectual developmental disorder
Evidence codes: IEA electronic annotation

Associated genes (1):
- auts2 (AUTS2, activator of transcription and developmental regulator): implicated via orthology, IEA based on AUTS2 (Hsa), Auts2 (Mmu)
